Organism: Mus musculus
Source: Mouse Genome Informatics, Mammalian Phenotype annotations of single-gene genotypes

Genes whose perturbation gives this phenotype (9):
- Birc5 (baculoviral IAP repeat-containing 5): Birc5<tm1Vaux>/Birc5<tm1Vaux> PMID:11084331
- Ctnnd1 (catenin delta 1): Ctnnd1<tm1Abre>/Ctnnd1<tm1Abre> PMID:18809907
- Daxx (Fas death domain-associated protein): Daxx<tm1Maul>/Daxx<tm1Maul> PMID:15252119
- Fzr1 (fizzy and cell division cycle 20 related 1): Fzr1<Gt(RRJ067)Byg>/Fzr1<Gt(RRJ067)Byg> PMID:19160489
- Glrx3 (glutaredoxin 3): Glrx3<Gt(RRF094)Byg>/Glrx3<Gt(RRF094)Byg> PMID:21575136
- Katnb1 (katanin p80 (WD40-containing) subunit B 1): Katnb1<tm1a(EUCOMM)Hmgu>/Katnb1<tm1a(EUCOMM)Hmgu> PMID:25521379
- Nek7 (NIMA (never in mitosis gene a)-related expressed kinase 7): Nek7<tm1Mot>/Nek7<tm1Mot> PMID:20473324
- Pfn1 (profilin 1): Pfn1<tm1Fgi>/Pfn1<+> PMID:36599901
- Slc4a1 (solute carrier family 4 (anion exchanger), member 1): Slc4a1<wan>/Slc4a1<wan> PMID:12669066

Phenotype: binucleate
two nuclei present per cell body when one is expected; often due to failed cytokinesis
Identifier: MP:0003708
Parent terms: is a increased cell nucleus count
